CPD000059133
Homo sapiens, DSigDB

Evidence: ChEMBL activity

Targets (1):
- BAZ2B (bromodomain adjacent to zinc finger domain 2B): Potency 35481.3 nM
